Organism: Homo sapiens
Source: Harmonizome dataset Klijn et al., Nat. Biotechnol., 2015 Cell Line Gene Mutation Profiles
Set type: cell line
Association: gene-cell line associations by mutation of gene in cell line
Measurement: single nucleotide polymorphism by microarray

Genes (77):
ABCB6, AKR1C3, AKR1C4, ALS2CL, AP3D1, ASH1L, C10orf55, CAMSAP2, CD6, CDC42EP4, CEACAM7, DENND6B, DHX32, DIDO1, DYM, EID3, EIF4G1, FGFR4, GART, GPR141, HCN3, HEATR1, HIVEP2, HSF4, HSPA1L,
IFT56, IGF2BP2, IKZF2, ILF3, IRGQ, JRKL, KEAP1, KIAA1549, KRAS, KRT5, KRT75, KRT83, KRT84, LAP3, LIME1, LINS1, MCMBP, MDM2, MLYCD, MRTFA, MUC16, MYO1B, PBXIP1, PDE1C, PIM1,
PKD2, PRDM15, PVRIG, RBM45, RGL1, RGL3, RNF40, SCAP, SH3TC1, SLC4A2, SUGP2, TM9SF1, TMEM132A, TMEM187, TP53, TREM1, TREML4, TRIP13, TSC1, TSPAN18, TTF2, USP34, UTP14C, YIPF5, ZNF251,
ZNF672, ZNF740

Gene set: NCI-H2122
